dendritic shaft
Bos taurus, Gene Ontology annotations

Cylindric portion of the dendrite, directly stemming from the perikaryon, and carrying the dendritic spines.

Identifier: GO:0043198
Parent terms: is a cellular anatomical structure; part of dendrite
Aspect: cellular component
Evidence codes: IBA biological aspect of ancestor; IEA electronic annotation; ISS sequence or structural similarity

Genes annotated directly (3):
- CRIPT (CXXC repeat containing interactor of PDZ3 domain): located in, ISS
- SEZ6 (seizure related 6 homolog): is active in, IBA | located in, IEA
- SYNDIG1 (synapse differentiation inducing 1): located in, ISS

Genes annotated directly: located in, IEA (9):
- JPH4 (junctophilin 4)
- ARHGEF2 (Rho/Rac guanine nucleotide exchange factor 2)
- MAP2 (microtubule associated protein 2)
- PRKAR2B (protein kinase cAMP-dependent type II regulatory subunit beta)
- GIPC1 (GIPC PDZ domain containing family member 1)
- GSK3B (glycogen synthase kinase 3 beta)
- MPP2 (MAGUK p55 scaffold protein 2)
- INPP5J (inositol polyphosphate-5-phosphatase J)
- SYNGAP1 (synaptic Ras GTPase activating protein 1)
